NR4A2 (nuclear receptor subfamily 4 group A member 2)
Homo sapiens, DoRothEA, low-confidence levels D and E

Confidence scale: A (highest, curated) to E (lowest, predicted from motifs or co-expression)

Confidence E, negative mode of regulation (1):
MMP1

Confidence E, positive mode of regulation (825):
NANOS2, FADD, MRTFB, NPTXR, KAT6A, TBC1D3F, TMPRSS2, CH25H, TIMM13, BID, TIRAP, PPARA, TUBGCP5, MYDGF, BTBD19, CRH, HPS6, KDM2A, NUBPL, LAPTM5, TANK, PNOC, ATP1A2, KLC3, ASB16,
TNFSF15, TBX6, ELAVL1, BBS9, PLA2G5, PARP2, AGPS, MYOM1, CGB5, BLTP3A, GAPDH, TMEM11, ZSCAN5A, SPON2, KRT14, GRAMD2B, CRYBA1, PYGM, UPP1, SCIN, SH3KBP1, NLRP6, NFE2L2, NUDT3, FYB1,
MYH13, TBC1D3H, SCP2, OSBPL1A, BCORL1, AIFM3, TMCC2, CD83, ZNF99, SLC35G3, UMOD, LTB, HAVCR2, BPIFB1, GLP1R, CBFA2T2, CDPF1, HAO2, PP2D1, MICAL2, CDS1, PHF24, RBP5, TBX21, NOB1,
LHFPL7, CABYR, YKT6, EFNB3, CD209, CNTN1, CENPI, MANEAL, ZFP3, IFT80, ACOT7, CHST7, EPS8, SIK1, EGFL6, OR2H1, DHX35, ACSM1, SLC6A3, PRAME, FAM20C, NUAK2, CAV3, SIAH2, ANXA11,
VWA3A, DLG4, MFNG, PRL, GPR179, TRIM15, IL32, CKMT1A, DUSP5, FBXL17, DPH5, KDM6B, JUND, FBXL6, PLEK, AREG, SEMA6A, LRRTM2, CKMT1B, ATXN7, PYCR2, DRC3, TRPV3, RHOT2, GALNT15,
RANBP1, KPNB1, GRAMD1C, OXT, TRIM31, KCNF1, FMNL1, KDM6A, MCRS1, PLD6, SRY, KATNIP, OR6A2, CCAR2, FGD4, CST1, CCNH, PHC2, DAZAP1, EID1, HMOX2, CST4, LIPH, EPPIN-WFDC6, SULT1A2,
CNOT7, CCRL2, FYCO1, IFT122, NPPA, BAIAP2L2, AWAT1, LMO3, FBLIM1, ANG, RAG2, C2CD2, SEPHS2, MEF2B, H3C1, PARVB, FNDC8, TBC1D23, PPP1R16B, GRK3, OSMR, KCNC1, ZDHHC17, ACACB, RNF122,
DIRAS1, ADGRF3, MCRIP2, SLC4A5, RIMKLB, SEL1L3, RFX1, CUL2, NRG1, FERMT1, FMO1, SNRPA, CXCL2, ACER2, S1PR3, ZNF532, CDIPT, TOB1, TRIM72, HDAC1, GDPD5, ITGB1, ARTN, AP1B1, DDX39A,
ZMYND8, FRMPD1, IL18RAP, NDRG3, MED26, CYP2A13, ZNF559-ZNF177, TXNDC2, SRSF3, SCN5A, SH3BP5, ARRDC3, DVL2, KRTAP2-4, AMPD3, ESR1, SULT1A1, CSRNP1, CCL16, ABLIM2, JOSD1, HHATL, NLRC4, HGF, TCIM,
VSIG10L, CPT1B, TOM1L2, GADL1, DNAH6, NKIRAS2, OR3A3, BTG2, CADM1, NCBP3, ZSWIM3, MYLK, GAS2L1, TLR10, PABIR2, RRN3, RAB3A, CDA, ITIH6, ATCAY, LRG1, HEXIM1, MT1B, ZMYND11, RAD51D,
DOK2, PDE4C, GEM, CXCL8, IL13RA2, CALHM3, LGALS9B, ACIN1, LYVE1, TMEM269, GPR6, MARK4, RNF39, GCSAM, WWC2, AGMAT, NPIPB9, FXYD1, DHRSX, RAVER1, DEPDC5, RGS16, CHD4, INSYN2B, LRCH1,
CDKAL1, INPP5J, OR6C4, HEATR5A, PDGFD, TMC5, PARP12, RRAGC, CCDC8, DENND4C, H4C8, FOXF1, C4orf46, NAGLU, CBS, GAS7, CFD, NR2C2, MRPS6, RET, ATP6V1A, IFNA5, GIT1, PER2, HYLS1,
PAPOLG, LPXN, PCOTH, CPB2, CRISP1, HOXD3, ANKRD37, TEX13A, MPDU1, MCOLN3, TGM6, BHLHE40, TMC2, TLE2, PCARE, MAPK3, STK4, KRT33B, AMT, KLF4, BTNL8, EIF2AK4, ZG16, CAMTA1, CIDEC,
KIF21A, KCNU1, ZNF112, PDC, CYP4V2, MEIOC, MDM2, NPIPB6, IL21R, ZNF585A, ZNF23, PER1, ZNF331, GRINA, CD81, PIAS2, KLHDC8A, FBLN7, RNF4, SLC4A11, CD69, GAPVD1, HLA-DPA1, TRIM69, LGALS4,
RBBP8, RPS3A, CREM, AP1G2, SUPT16H, KCNAB1, SLC2A11, ZNF221, TSC22D1, COL20A1, NLGN4Y, PXMP4, HCCS, LRRC46, RAD51AP1, ZNF385B, ADARB2, SLC14A2, MYO1G, ABCG1, CCNL1, ACKR2, ARL5B, RPS6, VTN,
IFT172, GINS1, PDK3, TMEM135, NECAP1, HAS1, SESTD1, NWD2, ZNF19, S100B, NAV2, FAM47C, VPS54, ADA2, RBM17, SPTBN4, LAPTM4A, IRF2BP2, APOC3, FBXW10B, HNRNPH2, FAM182B, TOX2, RCAN3, PYGB,
U2AF1, FBXO2, MUC16, BCAT2, COPS6, C6, TDRD3, ATF3, RHPN2, TNFSF9, SDK1, XPO1, FGFBP2, SPINT4, MSH4, MSTN, SENP1, OR3A2, PLEKHG5, SCAND1, GORASP1, ABCC9, FOXM1, CPNE4, ZNF202,
FLAD1, CRY2, FAH, SMC4, RHOD, ARL6IP6, CCDC138, IMMT, CCNE1, KIAA1671, TSG101, CDH9, SLC7A10, PLA2G2E, ZNF559, C1orf174, SFTA2, PLA2G4B, NR4A3, ADTRP, SLC17A3, SCN1B, GZF1, KRT13, SCLY,
PRMT9, GATD3, DONSON, LPAR1, NPAS2, FOSB, ERVFRD-1, GPBP1L1, ZNF569, NFIX, SNRPA1, DPY19L1, CHST9, MLST8, HCRTR1, ZHX3, MED24, CFAP65, CD55, LGR4, SMAP2, ANKHD1, TFEB, SLC17A7, COL7A1,
SLC35G5, NFATC3, SLC5A3, CDKN2D, CXCL3, NPIPB13, ACAP3, ALKBH7, GGT7, UBL3, ACADM, CHCHD10, NDUFV1, TMEM43, TBC1D3L, ACOT8, ETF1, SULT2B1, ZBED1, RNASE4, COL21A1, NATD1, TOP1MT, PROM1, NDEL1,
MYH11, ATL3, CAPN6, ADAMTS1, ALG1, CHMP1B, WIPF2, FAM47B, UBR4, ATP7B, KLRF2, LGALS9, SLC7A7, SLC25A34, ANGPTL8, ATP8A2, CKAP5, CLEC4M, SMIM1, EPPIN, SIL1, ACE2, OR4K13, DIP2B, RARA,
RBP7, ATAD1, REL, CFAP61, SAFB2, MAP4K1, HADHA, OTOA, KLRD1, C1GALT1, RFX3, LMBR1, CGB3, CLUH, HACL2, CABP7, HSD3B2, ARHGAP44, LRATD2, CNTLN, NCAN, ANKRD61, UBE2L3, RERE, ITPRIP,
HBQ1, STX4, KSR1, APLP2, ID4, NQO2, DUSP8, GPRC5B, CAMTA2, MAPRE2, EGR4, MTPAP, EGR3, NBR1, JUNB, TSPAN10, PAK4, CST2, PRR30, SIGLEC15, OR4C3, SLC2A3, TTLL1, ASTL, RASL10A,
DLGAP4, PTGS2, APOM, RAPGEFL1, SMG6, EPHA10, ERBB2, ENO3, PDE4B, LGMN, TXNL1, UBE2I, FREM1, PFKP, NPIPB5, TAOK2, BAZ1B, DSCAML1, ACSM2A, FAM170A, PRPF38B, MKKS, BPIFB4, NPIPB3, CCDC93,
USP36, GRIP2, MYO9B, NSD2, GPRC5A, FBXL5, CCDC127, NRL, NAPSA, DAND5, LARGE1, SGSM1, GAREM2, CLLU1, NR4A1, RBKS, TBC1D14, PTP4A1, APBA2, SLC17A2, ATP5MJ, CATSPER2, SRCAP, NLGN4X, FABP2,
BZW2, ZNF383, ZNF596, ENTPD4, TTC16, PLK2, B9D1, PABIR3, CDH12, CGB8, OR6Q1, ZFP2, SPAG5, SCRN1, ADAMTS10, SPATS1, ZDHHC8, TEX15, DNHD1, MIB1, CLCNKB, KLC4, RGMA, CDH20, DLC1,
NINJ2, SLC5A9, CNBD2, HMGA1, TNNT2, BHLHA15, RASD1, LPAR2, SKIL, KLHL3, SLC25A42, PARD3B, SNX21, KCNS2, PLXND1, OCSTAMP, ABI3BP, ANKHD1-EIF4EBP3, SMAD7, MTFR1L, PPT1, DHX30, BBOF1, CNOT12, DCAF8L1,
HSD3B1, SLC13A3, DUSP1, DUSP9, NPIPA5, TAF8, CYP4B1, PLIN4, ZNF572, RIMKLA, FHIT, LRIG1, UBXN4, CTXN3, GATA4, CAMK2G, ID2, ZNF711, DYNLT4, CDC25B, NPIPA1, NLRP10, SERPINB7, DUSP2, HCN2,
SECISBP2, NAA50, SPP1, ABCA13, RNF152, ZNF285, PRKCSH, PLCZ1, GPX4, VOPP1, RBM47, KRT3, MND1, TRPV2, NAGA, APOLD1, SERTAD3, LPP, HBEGF, NYAP1, SUPT20H, CTIF, E2F5, NFKBID, RYR2,
EIF4G3, LRFN4, PDPK1, MRPL11, PCK1, SIK3, ZNF629, SMCO1, F2, SKAP2, PCDHGA5, DDX6, KIFC1, LLGL2, PLIN5, ATP2B2, DMTN, PPFIBP2, TENT2, CASP9, HCST, RGS1, FHAD1, EGR2, PTAFR,
WFDC2, CDADC1, ADCY2, SIM2, SIRAL2, OPRM1, BACE2, SULF1, RAI14, GOLGA6L7, PTRH1, PHYKPL, ACAD9, CC2D2A, ZNF16, PWP1, MAFF, FOSL2, FGL2, KCNN1, DEAF1, TRIM29, ZC2HC1B, AADACL3, KCNE4,
GRAMD4, ZBTB21, ZFP91, RERG, SYT17, GPANK1, MRGPRX4, NAP1L5, NPIPA3, ASPRV1, TNFRSF8, ING1, SYNE1, ZNF681, SLC6A12, NFE2, GUCY2C, ATG4D, CEP20, NPIPA7, LGALS9C, STAG3, TENT5D, EPDR1, DTNB,
RILP, B4GALNT3, RAPSN, STS, BPIFA2, C10orf90, STMN1, SPATA13, CACNA1C, CTSB, TRPC5, COPZ2, AVPI1, TPO, LAMA1, ACOX2, SELENOP, PPARG, CEP250, GAL3ST1, OR6Y1, CDK16, RNF220, RGS2, NRARP
